Organism: Rattus norvegicus
Source: Gene Ontology annotations
Aspect: biological process
Evidence codes: IDA direct assay; IEA electronic annotation; IEP expression pattern; IMP mutant phenotype; ISO sequence orthology; ISS sequence or structural similarity

Genes annotated directly (13):
- Lifr (LIF receptor subunit alpha): involved in, IMP PMID:15927854
- Alox12 (arachidonate 12-lipoxygenase, 12S type): involved in, ISS; ISO
- Erbb4 (erb-b2 receptor tyrosine kinase 4): involved in, IMP PMID:14654373
- Igf1 (insulin-like growth factor 1): involved in, IMP PMID:16699953
- Tbx1 (T-box transcription factor 1): involved in, IMP PMID:31982878
- Cav1 (caveolin 1): involved in, IMP PMID:18039791
- Hmox1 (heme oxygenase 1): involved in, IDA PMID:12396617
- Smad1 (SMAD family member 1): involved in, IEP PMID:11408477
- Igf1r (insulin-like growth factor 1 receptor): involved in, IMP PMID:19507001
- Zc3h12a (zinc finger CCCH type containing 12A): involved in, ISS; IEA; ISO
- Ptk2b (protein tyrosine kinase 2 beta): involved in, IMP PMID:12668584
- Pik3r1 (phosphoinositide-3-kinase regulatory subunit 1): involved in, IMP PMID:15089039
- Adcyap1 (adenylate cyclase activating polypeptide 1): involved in, IDA PMID:16891268

Further genes annotated to more specific terms (84):
- Acot1 (acyl-CoA thioesterase 1)
- Adrb2 (adrenoceptor beta 2)
- Agtr1a (angiotensin II receptor, type 1a)
- Ambra1 (autophagy and beclin 1 regulator 1)
- Apoh (apolipoprotein H)
- Arrb2 (arrestin, beta 2)
- Atg7 (autophagy related 7)
- Atp5if1 (ATP synthase inhibitory factor subunit 1)
- Bag3 (BAG cochaperone 3)
- Bcl2 (BCL2, apoptosis regulator)
- Cflar (CASP8 and FADD-like apoptosis regulator)
- Cftr (CF transmembrane conductance regulator)
- Dipk2a (divergent protein kinase domain 2A)
- Dnmt1 (DNA methyltransferase 1)
- Edn1 (endothelin 1)
- Esr1 (estrogen receptor 1)
- Gapdh (glyceraldehyde-3-phosphate dehydrogenase)
- Gata4 (GATA binding protein 4)
- Gch1 (GTP cyclohydrolase 1)
- Ghrh (growth hormone releasing hormone)
- Gpr35 (G protein-coupled receptor 35)
- Gria4 (glutamate ionotropic receptor AMPA type subunit 4)
- Gsk3b (glycogen synthase kinase 3 beta)
- H19 (H19 imprinted maternally expressed transcript)
- Hand2 (heart and neural crest derivatives expressed 2)
- Hey2 (hes-related family bHLH transcription factor with YRPW motif 2)
- Hmgcr (3-hydroxy-3-methylglutaryl-CoA reductase)
- Hsf1 (heat shock transcription factor 1)
- Hsp90aa1 (heat shock protein 90 alpha family class A member 1)
- Hspa8 (heat shock protein family A (Hsp70) member 8)
- Hspb6 (heat shock protein family B (small) member 6)
- Ilk (integrin-linked kinase)
- Jak2 (Janus kinase 2)
- Lrp6 (LDL receptor related protein 6)
- Lypd3 (Ly6/Plaur domain containing 3)
- Map2k5 (mitogen activated protein kinase kinase 5)
- Mapk7 (mitogen-activated protein kinase 7)
- Mdk (midkine)
- Mfn2 (mitofusin 2)
- Mir1 (microRNA 1)
- Mir106a (microRNA 106a)
- Mir106b (microRNA 106b)
- Mir133a1 (microRNA 133a-1)
- Mir138-1 (microRNA 138-1)
- Mir138-2 (microRNA 138-2)
- Mir145 (microRNA 145)
- Mir17 (microRNA 17)
- Mir199a2 (microRNA 199a-2)
- Mir19b1 (microRNA 19b-1)
- Mir19b2 (microRNA 19b-2)
- Mir20a (microRNA 20a)
- Mir21 (microRNA 21)
- Mir210 (microRNA 210)
- Mir214 (microRNA 214)
- Mir222 (microRNA 222)
- Mir223 (microRNA 223)
- Mir30e (microRNA 30e)
- Mir494 (microRNA 494)
- Mir499a (microRNA 499a)
- Mrtfa (myocardin related transcription factor A)
- Myocd (myocardin)
- Nfe2l2 (NFE2 like bZIP transcription factor 2)
- Nkx2-5 (NK2 homeobox 5)
- Nol3 (nucleolar protein 3)
- Notch1 (notch receptor 1)
- Npm1 (nucleophosmin 1)
- Nrg1 (neuregulin 1)
- Nupr1 (nuclear protein 1, transcriptional regulator)
- Pax8 (paired box 8)
- Pcmt1 (protein-L-isoaspartate (D-aspartate) O-methyltransferase 1)
- Pdpk1 (3-phosphoinositide dependent protein kinase-1)
- Ppp1r10 (protein phosphatase 1, regulatory subunit 10)
- Qki (QKI, KH domain containing RNA binding)
- Rapgef3 (Rap guanine nucleotide exchange factor 3)
- Rbpj (recombination signal binding protein for immunoglobulin kappa J region)
- Rgl2 (ral guanine nucleotide dissociation stimulator like 2)
- Sfrp2 (secreted frizzled-related protein 2)
- Sirt1 (sirtuin 1)
- Sirt4 (sirtuin 4)
- Sirt5 (sirtuin 5)
- Slc25a4 (solute carrier family 25 member 4)
- Slc7a5 (solute carrier family 7 member 5)
- Stub1 (STIP1 homology and U-box containing protein 1)
- Trip10 (thyroid hormone receptor interactor 10)

GO term: negative regulation of muscle cell apoptotic process
Any process that decreases the rate or frequency of muscle cell apoptotic process, a form of programmed cell death induced by external or internal signals that trigger the activity of proteolytic caspases whose actions dismantle a muscle cell and result in its death.
Identifier: GO:0010656
Parent terms: is a regulation of muscle cell apoptotic process; is a negative regulation of apoptotic process
Regulates: negatively regulates muscle cell apoptotic process
Child terms with annotated genes: negative regulation of striated muscle cell apoptotic process (62); negative regulation of smooth muscle cell apoptotic process (25)
